Gene list: PMC5193459-pone.0168968.s009.xlsx-Dharmacon OTP siRNA Area-Symbol OTP
Species: Homo sapiens
Database: Enrichr library Rummagene transcription factors
Study: PMC5193459
Set type: gene sets mined from supplementary tables of open-access papers
Resource: https://rummagene.com/

Genes (683):
DPF1, TRIM49D1, USP17L4, DTX2, RNF123, PAN2, UBE2NL, USP22, FBXW2, FBXO39, TRIM47, MAP3K1, MDM2, TTC3, RC3H1, TRIL, FBXO33, OTUD6B, RNF25, RBBP6, RNF150, RUFY1, RNF31, TRIM68, MGRN1,
ASB4, TRIM13, PHF20, UBE2V2, USP17L30, BRCC3, FBXO48, RNF4, CALCOCO2, UHRF1, RNF44, USP42, RAG1, USP28, FBXW10B, MKRN4P, ASB17, FBXO10, CUL4A, KDM2B, SOCS3, HECTD1, ASB6, PDC, BMI1,
RNFT2, TRIM56, USP17L18, UNK, ZNRF1, CYLD, ATXN3, AMFR, DTX1, TRIM17, USP27X, FBXL22, OTUD7B, RLIM, RNF112, TRIM43, FBXO41, TRIM49, UBE2C, USP16, TRIM49C, TRIM40, RNF170, RNF14, TRIM39,
RNF2, TRIM15, MSL2, RNF34, UBR2, SYVN1, SKP2, RNFT1, FBXL18, TRIM69, ZMYND11, CHFR, SH3RF1, UBE2M, RNF157, RNF186, UBR5, TRIM46, PHF1, HERC2, RNF149, NCCRP1, RNF214, STAMBP, ZFAND5,
TRIML1, USP40, UBE2J1, VPS41, PHF10, DTX3L, USP35, JADE1, KDM1B, USP17L19, FSD1L, FBXW8, MIB1, USP10, DPF3, ANKIB1, FBXO5, FBXO44, FBXO28, DCUN1D1, UBE2U, FBXO8, LMO7, RNF5, LPXN,
UBA6, MLLT10, RNF181, ASB11, FBXO2, TRIM75, FBXO47, CAND1, ZNF592, NEURL2, USP11, TRIM50, USP17L13, RFPL2, FBXO45, BIRC2, RAB40B, USP9Y, VPS8, UBE2R2, ISL1, MARCHF11, CCNF, USP1, FBXO21,
LMTK3, USP17L3, USP17L6P, OTUB1, FBXO38, TRIM37, TRIM51G, UEVLD, ARIH1, RNF39, CUL4B, USP25, USP31, FBXO6, UBL5, MARCHF4, CUL2, PHF14, NOAZFP, SYTL3, HACE1, KDM5C, RNF38, TRIM52, DCUN1D3,
CHD4, TRIM10, OTUD5, USP17L5, FBXL2, ITCH, USP17L20, UBE3B, HERC6, MKRN2, FBXO42, RNF180, UBE2B, SHPRH, FBXL3, USP43, USP33, DTX3, RAB40AL, SOCS2, TRIM49B, SOCS5, UHRF2, PHF21A, USP17L15,
UBL3, MEFV, UBE4B, MARCHF6, FBH1, LONRF2, FBXL12, RNF115, BAZ1B, TRIM3, UCHL1, TRIM11, NSD3, COPS5, UBE2N, USP46, CXXC1, RNF20, ASB18, RFPL4AL1, TRIM64C, USP17L7, UBA3, FBXO17, SIAH2,
UBTD2, UBE2T, ASB3, TRIM62, OTUD4, TRIM58, MEX3C, TRAF3, SOCS4, HERC3, USP14, PRICKLE3, KRTAP5-7, RNF168, USPL1, TRAIP, USP17L1, UBE2H, RNF215, USP17L27, PHF2, CUL5, ASB8, FBXL8, EEA1,
UBE2D2, TRIM34, MPND, ASB2, CGRRF1, TRAF6, RCHY1, BARD1, CHD5, PHF19, USP17L28, OTUD1, CISH, USP47, USP7, RNF146, RFWD3, MYLIP, ZNF185, CUL9, RAB40A, STAMBPL1, FBXL20, CBLL2, PRICKLE2,
WDR59, USP29, BRAP, DTX4, RNF26, KRTAP5-10, BIRC3, PHF5A, MEX3D, SENP2, HECW1, MARCHF8, SOCS7, PDZRN4, VPS18, UBOX5, TRIM61, TRIM28, RNF133, UBE2E2, RNF144B, TRIM54, NHLRC1, RNF103, USP17L25,
HERC1, PHF11, LRSAM1, PHF12, FBXO9, YOD1, MARCHF7, RSPRY1, PJA1, UCHL5, PRPF8, PRKN, RNF139, USP49, KDM5B, SCEL, CBLB, MEX3B, SYTL4, KMT2C, PCGF1, TRIM77, PHF21B, BAZ2B, RNF220,
PCGF5, TULP4, PHF3, RNF148, FBXL14, CUL1, CACUL1, USP17L12, TRIM21, PHF13, KRTAP5-2, JADE2, PEX10, MID2, INTS12, RNF40, UBE2Z, RC3H2, RNF213, NEDD4, UBTD1, RNF141, RNF17, UBL4A, FBXO7,
UBA7, ASB13, DCUN1D2, TSG101, LONRF1, FBXL7, USP2, RNF216, BIRC6, GPR75-ASB3, RSF1, TRIM38, CUL3, FBXL15, FBXO46, AIRE, TRIM41, IRF2BP1, TOPORS, UCK2, USP17L29, USP17L11, BAP1, JOSD2, UBE2K,
ANAPC11, UBE2G2, TRIM33, PSMD14, OBI1, RNF145, LONRF3, JOSD1, USP50, TRIM49D2, ASB16, USP54, STUB1, KMT2B, RNF13, MARCHF10, FBXO22, UBE2E1, PEX2, BTRC, FBXW4, RFPL3, FBXO36, USP41P, ASB5,
USP17L26, FBXO25, RNF43, ARIH2, RNF183, RNF113A, USP20, UBE2Q1, MARCHF5, NEURL1, PHF8, TRIM67, UBE2A, TRIM64B, RNF24, FBXO32, USP39, ZRANB1, PPIL2, USP5, FBXO31, RNF208, CBLL1, USP24, TNFRSF25,
UBE4A, USP17L8, HECTD2, THNSL2, FBXL16, FBXO16, RNF151, UBE2O, TNFAIP3, CAND2, HECTD4, BRPF3, RFFL, FBXO27, HR, FBXO3, RNF114, RFPL4A, LNX2, ASB10, TRIM63, DCUN1D4, PARP11, LTN1, USP17L24,
RNF6, UFD1, TRIM29, RNF7, RAPSN, RNF32, UCHL3, SPSB4, USP19, ASB15, SH3RF2, FBXW9, USP26, WSB2, MYCBP2, UBE2QL1, ASB9, FBXL6, KMT2D, DPF2, PCGF2, UBA5, MIB2, TRIM31, CUL7,
NSD2, FBXO40, USP38, RAB40C, NSD1, MID1, TRIM59, HECTD3, FBXL5, USP13, MARCHF3, COP1, TRIM24, OTUD7A, MDM4, RNF19A, MARCHF1, PRPF19, SH3RF3, USP18, SOCS6, MTF2, TRIM2, ZSWIM2, USP17L17,
OTUB2, UBE2F, MUL1, WDSUB1, USP45, DZIP3, PHF23, RNF125, TRIM32, TRIM64, RNF144A, HLTF, USP17L10, RING1, TRIM23, TRIM71, WDR24, SPSB3, XIAP, RBX1, AKTIP, USP30, SMURF1, RFPL4B, G2E3,
FBXL19, BAHD1, TRIM8, TRIM35, UBE2D3, ASB14, LGR6, USP15, MKRN3, ZNRF4, FBXO11, RFPL1, RNF130, ZFAND6, FBXL4, ASB7, RNF128, UBE3C, RNF126, USP17L22, UBE3A, KDM7A, BFAR, VPS11, RNF166,
FBXO43, USP3, OIT3, PHF20L1, MNAT1, KDM5D, UBE2E3, PCGF6, UBE2L5, HRC, USP44, RNF41, UBE2J2, USP48, SPSB1, PHF6, PATZ1, TRAF4, FBXO4, RNF11, RNF10, RNF182, PDZRN3, MKRN1, CBL,
UBE2D1, TRIM42, UBE2L6, TRAF7, ASB12, TRIM14, UBE2W, KDM2A, NEDD4L, RNF207, FBXL13, TRIM55, PML, FBXW12, UBR3, COMMD3-BMI1, RNF152, RNF169, CNOT4, CDC34, USP8, FBXW5, USP36, AREL1, WWP1,
RNF122, MARCHF2, BRCA1, USP53, UBE2S, UBE2Q2, USP4, PHRF1, SMURF2, SPSB2, USP17L21, BIRC7, USP32, CBLC, TRIM27, LNX1, PHF7, BRPF1, PRICKLE4, USP21, PCGF3, DCUN1D5, RNF167, TRIM6, MYSM1,
MEX3A, NLRC5, MLLT6, RNF19B, FBXW11, TRIM51, USP6, TRIP12, UBE2I, FBXL17, JADE3, FBXO34, TRIM65, UBA1, RNF185, USP9X, BIRC8, UBE2L3, SOCS1, CCL20, TRIM60, TRIM72, RNF8, TRAF5, PRICKLE1,
FBXO24, RNF217, FBXW10, TRIM45, ZNRF3, WSB1, RNF111, HERC4, HECW2, RNF135, RBCK1, FBXO30, PJA2, VCPIP1, FBXW7, ASB1, HUWE1, ZNRF2, USP51, USP34, TRIM25, UBE2G1, RNF222, TRIM43B, USP37,
RNF121, USP12, UBR1, MARCHF9, TRIM26, FBXO15, USP17L2, RAD18
